Gene list: TG(18:3(6Z,9Z,12Z)/18:4(6Z,9Z,12Z,15Z)/18:3(6Z,9Z,12Z))
Species: Homo sapiens
Database: Harmonizome dataset HMDB Metabolites of Enzymes
Link: http://www.hmdb.ca/metabolites/HMDB53181
Set type: metabolite
Association: protein-metabolite associations by manual literature curation
Measurement: association by literature curation

Genes (34):
CPT2, CD36, APOE, PNLIPRP2, MOGAT1, LPL, MGLL, DGAT1, PLB1, APOB, P4HB, PNLIPRP1, MTTP, LIPE, LIPC, MOGAT3, CES1, SLC27A1, LIPF, APOA4, APOA1, CPT1A, CPT1B, LIPA, DGAT2,
APOC3, MOGAT2, APOA5, LIPG, PNPLA3, CEL, PNPLA4, PNLIP, CETP
